Organism: Homo sapiens
Source: Human Phenotype Ontology gene annotations

Genes with this phenotype in their diseases (33):
- BRCA1 (BRCA1 DNA repair associated): Fanconi anemia (ORPHA:84, occasional)
- BRCA2 (BRCA2 DNA repair associated): Fanconi anemia (ORPHA:84, occasional)
- BRIP1 (BRCA1 interacting DNA helicase 1): Fanconi anemia (ORPHA:84, occasional)
- ERCC4 (ERCC excision repair 4, endonuclease catalytic subunit): Fanconi anemia (ORPHA:84, occasional)
- FAAP100 (FA core complex associated protein 100): Fanconi anemia (ORPHA:84, occasional)
- FANCA (FA complementation group A): Fanconi anemia (ORPHA:84, occasional)
- FANCB (FA complementation group B): Fanconi anemia (ORPHA:84, occasional)
- FANCC (FA complementation group C): Fanconi anemia (ORPHA:84, occasional)
- FANCD2 (FA complementation group D2): Fanconi anemia (ORPHA:84, occasional)
- FANCE (FA complementation group E): Fanconi anemia (ORPHA:84, occasional)
- FANCF (FA complementation group F): Fanconi anemia (ORPHA:84, occasional)
- FANCG (FA complementation group G): Fanconi anemia (ORPHA:84, occasional)
- FANCI (FA complementation group I): Fanconi anemia (ORPHA:84, occasional)
- FANCL (FA complementation group L): Fanconi anemia (ORPHA:84, occasional)
- FANCM (FA complementation group M): Fanconi anemia (ORPHA:84, occasional)
- FGFR1 (fibroblast growth factor receptor 1): Trigonocephaly 1 (OMIM:190440)
- FOXF1 (forkhead box F1): alveolar capillary dysplasia with misalignment of pulmonary veins (OMIM:265380, 1/14)
- GPC3 (glypican 3): Simpson-Golabi-Behmel syndrome type 1 (OMIM:312870)
- GTF2H5 (general transcription factor IIH subunit 5): trichothiodystrophy 3, photosensitive (OMIM:616395, 1/1)
- MAD2L2 (mitotic arrest deficient 2 like 2): Fanconi anemia (ORPHA:84, occasional)
- MED12 (mediator complex subunit 12): Hardikar syndrome (ORPHA:1415, occasional)
- MYCN (MYCN proto-oncogene, bHLH transcription factor): Megalencephaly-Polydactyly Syndrome (OMIM:620748, 1/1)
- PALB2 (partner and localizer of BRCA2): Fanconi anemia (ORPHA:84, occasional)
- RAD51 (RAD51 recombinase): Fanconi anemia (ORPHA:84, occasional)
- RAD51C (RAD51 paralog C): Fanconi anemia (ORPHA:84, occasional)
- RBM10 (RNA binding motif protein 10): TARP syndrome (OMIM:311900, 1/2)
- RBM8A (RNA binding motif protein 8A): thrombocytopenia-absent radius syndrome (OMIM:274000)
- RFWD3 (ring finger and WD repeat domain 3): Fanconi anemia (ORPHA:84, occasional)
- RFX6 (regulatory factor X6): hypoplastic pancreas-intestinal atresia-hypoplastic gallbalder syndrome (OMIM:615710, 1/10)
- SLX4 (SLX4 structure-specific endonuclease subunit): Fanconi anemia (ORPHA:84, occasional)
- SMAD2 (SMAD family member 2): congenital heart defects, multiple types, 8, with or without heterotaxy (OMIM:619657, 1/1)
- UBE2T (ubiquitin conjugating enzyme E2 T): Fanconi anemia (ORPHA:84, occasional)
- XRCC2 (X-ray repair cross complementing 2): Fanconi anemia (ORPHA:84, occasional)

Phenotype: Meckel diverticulum
Meckel's diverticulum is a congenital diverticulum located in the distal ileum.
Identifier: HP:0002245
Parent terms: is a Abnormal ileum morphology
